microRNA set: PCNX4
Species: Homo sapiens
Database: miEAA, miRTarBase mature

microRNAs (3):
- hsa-miR-92a-3p
- hsa-miR-20a-5p
- hsa-miR-421
